hypogonadotropic hypogonadism 9 with or without anosmia
Xenopus laevis, Alliance of Genome Resources disease annotations

A hypogonadotropic hypogonadism that is characterized by autosomal dominant inheritance and has material basis in heterozygous mutation in the NELF gene on chromosome 9q34, sometimes in association with mutation in another gene.

Identifier: DOID:0090085
Synonyms: HH9; NSMF-RELATED CONDITION
Parent terms: is a autosomal dominant disease; is a hypogonadotropic hypogonadism; is a Olfaction Disorders
Evidence codes: IEA electronic annotation

Associated genes (2):
- nsmf.L (NMDA receptor synaptonuclear signaling and neuronal migration factor L homeolog): implicated via orthology, IEA based on NSMF (Hsa)
- nsmf.S (NMDA receptor synaptonuclear signaling and neuronal migration factor S homeolog): implicated via orthology, IEA based on NSMF (Hsa)
